Factor: ONECUT2 (one cut homeobox 2)
Species: Homo sapiens
Database: ChIP-Atlas target genes
Method: ChIP-seq peaks within 1 kb of the transcription start site, averaged over public experiments; at most 1,000 genes are listed

Genes ranked by mean peak score (1000):
IRF3 BCL2L12 ATMIN TBP PSMB1 SHC2 HSPH1 AARS2 FZR1 DHRS4 SMARCD2 BASP1 MTRNR2L2 JTB ZFHX2 RPS11 KANSL3 TAOK3 COPB2 SFR1 USP47 POU2F1 VCP E2F6 EIF2AK2
RPAIN NUP88 GAB2 TTC31 SPAST CENPV PIM1 MTRNR2L8 DYNC2H1 TOP2B SKA2 PRR11 IGF2BP3 IL15RA HNF4G ETFDH C4orf46 BRI3BP KDM8 CSTF1 AURKA KIFC3 ZNF609 CCDC50 TMEM161A
TXNDC12 BTF3L4 DIXDC1 MGST3 ABR CDK12 RIF1 EPS15 TANGO6 PARD6B ZFP91 LPXN GTPBP3 ANO8 PPP6R1 ZBTB40 CAPS2 EIF4E ACVR1 NCOA6 ARHGEF1 DARS1 FOXN3 WWOX CNIH1
TMEM237 WDR74 SMARCB1 NPAS4 TTI2 GMDS INSM2 SH3PXD2A UTS2B SYT7 MYH7B GSS ZNF155 EPB41L5 THAP10 LRRC49 RPS6KA5 DGLUCY CCT8 LRATD2 LOXL4 IFRD1 EXOSC5 BCKDHA COPS7A
ZNF286A CASZ1 USP3 THAP4 ATG4B TBL1X LRIG2 ATP7B ALG11 FNBP4 NCBP3 RBPJ DCLK1 LSG1 KDSR CCDC198 NR2F6 TJP3 ZNF2 ELP1 PRELID3B TTC39C HNF4A ABITRAM NUP85
SAFB2 SAFB SLC23A2 DNAH2 SUMF2 INTS10 ZNF608 INO80C NFIA ADGRL1 PHLDA2 FTSJ1 KLHL25 CRB1 POFUT3 FKBP4 LDLR JRK RPS7 CRADD LRRC47 SMG5 PIK3CD BRD3OS LAPTM4B
ILF2 ZNF780A AP3M2 KLLN BMPR1A GALM TREH ERCC6L2 PM20D2 SMG7 DLG2 PHTF1 NOLC1 SMIM10L2B SPHK2 RPL18 CIPC PIK3R2 PIGO UCKL1 SNRPB2 NOXRED1 C3orf86P CUX1 S100A13
S100A1 WIPI1 ZNF181 FOXO3B CEP78 NAA38 INO80 KBTBD6 UBE2D2 AIP ARID1A GLI2 XKR7 ING5 SLC39A13 IL1RN TRMT2A RANBP1 PLEKHA5 ANP32E SLC1A3 TMEM126B EEF1AKMT2 IQSEC3 MAN2A1
FLRT3 SRP9 HBP1 EDEM2 ARL14EP SPRY1 COG3 DCAF1 PPP6R3 INKA2 DDX20 HNRNPA3 ZBED11 CRLF2 PCBP2 RAB4B UGT1A1 NOSTRIN PEX14 POLR2D TMEM214 PSMB7 RSAD2 STAT5B QRICH1
SHF N4BP3 DENR SLC29A1 NCAPG XAB2 LPCAT3 WDR12 CARF BAK1 GSTA4 STYXL1 AIFM1 SPSB1 TOMM40L PPP1R3D FAM217B C2CD5 MATR3 ATG9A ANKZF1 MAPRE2 SSUH2 SH3PXD2B POLDIP3
SLC25A25 NAIF1 TIMM10 ATF1 YBX1 ARF3 SLC38A2 RBM48 PEX1 MPND COX7A2 TYW2 LAMTOR1 AKIRIN2 RPS29 NUP42 ZNF585B MAP2K2 ONECUT2 IREB2 SLC25A11 RNF167 PHB2 RNF114 SPATA2
TACC2 LYSMD2 TMEM18 TCF7L2 UTP3 PUF60 RTBDN CELSR3 DNASE1L1 PLPPR2 PREP RUMY3 MAPK14 PRPSAP1 TTC23 LRRC28 POR ATG101 DIPK1A TBPL1 SRP68 RPS19 SRGAP2B RUMY4 RMND1
DCPH1 STXBP4 COX11 LUC7L2 UBE2F RAC1 CCAR1 ZNHIT2 PDE8A CLK3 EIF3C ZC3H4 FAF2 ATAD2 SYT5 HRH1 ERGIC2 TTC14 ABLIM1 TP53BP1 NDUFA11 PATZ1 YY1 BTBD10 CREBBP
ERCC2 ZNF623 ACIN1 TUT1 CEP41 GALNT7 ADPRS ZNF398 PRKAB2 NFKBIA CHD1L EHF SYS1 COPS4 ZNF207 E2F5 KCND1 CREB3L2 AASS RASSF5 NTRK1 INSRR KDM1A KCNJ4 FBXO21
VMAC NUDT15 RHOT2 CRPPA RNF128 POLR1H IQCB1 EAF2 SH2B1 SERPINB8 CXCL3 PCNT ARID5B EML2 AMT UBXN6 AGT SLC35A3 ZNF503 SCAMP5 FHDC1 LHFPL7 IL17B AMBP UNK
NOP14 GRK4 C14orf119 ZCCHC4 ARRB2 ANGEL1 TMCO6 ATF7-NPFF ATF7 VWA5A DPYSL3 MRPL12 BANP EIF3G ATXN7L1 HNRNPR TMEM209 PPP4R3B PSMD5 CDC5L DNPEP FAN1 MYOF MTMR2 ZBTB45
TLN1 CREB3 NUP93 RBFOX2 FDX2 TAF4 TMEM79 KMT2C OTUD6B CAB39 DPY30 NAA35 SIPA1L2 TADA3 ARPC4-TTLL3 ARPC4 PIK3CA ACSL5 FAM135A EIF3E NNMT RAD23B ARHGAP17 H4C1 H3C1
ATF7IP HABP2 LRSAM1 RBM26 CHERP SKA3 MRPL57 LRRC59 CRTAM TEK NCOA4 UHRF2 ZMIZ1 MRPS33 C1QTNF6 SNRNP70 FXN ROCK1 SUN1 ANP32A PGBD2 METTL25B ISG20L2 DNMBP ANKFY1
TNFRSF10D ZDHHC22 FUT1 IFT140 SARS1 SKI BNIP2 CYLD ECHS1 GTPBP1 NADSYN1 DNAJC18 BTN3A2 SRGAP2 RUMY1 KIF3B VTN SARM1 ADAM10 PDE4C COA3 CNTD1 MRPS14 SLX4IP ZZZ3
ZNF106 SLC39A9 ERH POLQ KRT8 ZGRF1 LARP7 CKS2 DAPK2 HNRNPH3 GOLGA6B AKAP11 FBXL18 UBE2D3 DCP1B DIDO1 MIIP USPL1 HMGB1 COPS9 H4C13 H3C11 RABEP2 CACYBP H4C4
RAB33B PFDN5 SLAIN2 MEMO1 LARP1 ASPSCR1 SRRM3 NMRK1 ZNF491 RNF187 LNPEP CYB5R3 EFHC1 TINF2 RPS3A CYB5D1 RPL12 SEPTIN7 MARCHF7 EIF4G3 OMA1 DAB1 RFC5 NDUFS1 EEF1B2
AHCYL2 TXLNA GOLGA6C POFUT1 PLAGL2 ASAP1 PC LFNG TUBGCP5 SMARCA5 MFSD1 SOS1 EVI5L CRAMP1 PHF14 PJA2 MRPL39 KIF27 ADCY3 ASH2L ZNF26 TIPIN INTS13 FGFR1OP2 GOLGA6A
ERCC4 OSTF1 SMIM13 DLC1 ZNF497 PIGN DUSP3 RC3H2 ZNF787 DCTN2 RPF2 PXMP2 POLE CXCL2 MED1 REM2 CDPF1 NRARP IFI16 GLI4 AP4E1 TMCO1 PBLD FRK TSC22D1
AP3S2 TAS1R1 NOL9 SLC15A4 CFAP70 CFB TMEM71 PHF20L1 KRTAP2-3 KDM5D SNPH PMAIP1 EGR2 ZNF696 SEPSECS LAMC2 SAMD5 LYZ CBX5 CDC27 PRADC1 GOLGA6D CCT7 ADAR SALL4
EGFR WAC METTL18 FIRRM TFPT PRPF31 RBM25 CCNC ZNF836 MMS22L SEC62 CHAF1A RDH11 SLC35A5 PAWR ATG3 NOP58 PRPF19 SEC22C NKTR U2AF2 STX16 RPL10A ZCCHC14 ENSA
CUL3 CDK2AP1 RPS20 PLIN1 MDC1 ATP5F1B SDCBP2 NAT8 ASGR2 WFS1 LYNX1-SLURP2 LYNX1 SCYL3 MTOR ASXL1 PNPLA7 MRPL41 SMG1 HERC1 COX16 HSD17B4 USP37 CNOT9 PRDX1 HSPA4L
GALNT2 RNF34 ZNF598 PDE4DIP DRC4 MAGI3 ITFG2 RPL23A APRT TRAPPC9 CSNK1G3 XPC LSM3 MTERF1 LGR5 CHKB PCM1 BDH1 SMNDC1 SF1 GGCX PMEL CDK2 IPMK CISD1
CXCL9 SPATA1 GDI2 DHX8 TMEM126A TUFM ENHO IBTK ZNF48 KLHL15 USP34 COQ9 CIAPIN1 SUPT5H YLPM1 SEMA4D HTR5A FOXP1 KAT7 MRPS31 UQCC3 SLC22A15 LBHD1 TUBA1A KIF16B
HEXIM2 GRB2 SPATS2 WDR73 MNT CDIPT TIPARP SIRT4 SCAMP1 DRAP1 C11orf68 TAB1 HMCES GGA1 SPATC1L MED23 SUPT16H POLR3GL ANKRD34A OAT GPN3 FAM216A GFPT1 CTNNBL1 TRIP12
PELP1 C1orf198 GSTP1 NELFCD CEP55 PIP4P2 ZFC3H1 THAP2 NFAT5 SRSF10 KCNIP4 COG7 RPS6 PTBP2 C8A PEX2 YJU2 TANK BRDT CFAP43 SORBS2 CHMP4C TMF1 MZF1 STRIP1
SRGAP2C MAD1L1 RUMY2 ANKS1A SMIM10L1 PRH1-TAS2R14 AGPAT5 RABGGTA RELCH MTA2 ZPR1 MMD INO80B ZNF575 ZC3H15 TFB2M CNST ZDHHC5 SPAG16 TM2D1 SRCAP LOC730183 GLIPR1L2 CEP350 CCDC152
DDX59 SSBP2 GSK3B CER1 DCDC2 SNRPB KBTBD3 AASDHPPT ZHX3 PLEKHA8 AKAP1 CDK5RAP1 UGT2B10 DPH1 PWWP2B MFAP3L NOL11 C2orf69 TAOK1 ABCD4 REV3L PGPEP1L SREK1 GDAP1 SPDL1
STOML2 ARGLU1 CTXN3 TMED8 SAMD15 CRHR1 SPMIP3 ZNF16 ZNF346 ERCC1 SCRN3 CIRSR BEST3 TIRAP COA1 NUDT2 KIF24 EIF5 EHD4 MARK2 SLC45A4 NOTCH1 SNX1 GCLC ASXL2
GTF2B SCAND3 RPL17-C18orf32 RPL17 PDE4D ADH1A TRNAU1AP SLC35A1 RAD50 TIA1 ZNF251 SSRP1 TRPC4AP RPS15A UBC TSN BPNT1 S100A10 RALY ASPH TUT7 ELP6 DNAAF9 RAB37 LAMP1
ICMT POLR2M AGBL3 BCL7A PRPF18 PER1 TP53RK RIMS1 CDC20 TROAP SENP5 CWC22 TBCK AIMP1 AURKAIP1 DIS3L SIPA1L3 LARS2 ANGEL2 TMEM62 UBE2M SCAND1 PFN2 LMNB1 ZNF670
MAML3 TRMO GNA11 POLR3G MBLAC2 PET117 KAT14 NFATC4 MICOS10-NBL1 MICOS10 SLC25A4 PAIP1 CDCP2 MAGED2 CCNT1 TANC1 EIF4A3 RRP8 ILK WDR77 GPC1 CAND1 ATP5PB TSEN34 MED12
MBOAT7 SNAP47 JMJD4 NECAP2 BAHCC1 MITD1 TMPRSS7 ANKRD40 L1CAM ANKRD13C FSIP1 ZNF148 RGMB SPRED2 B4GALT4 EXOSC8 BRIX1 ZSCAN25 PSMA4 TRIM52 PKP2 NDUFB7 HOXB4 TRIP6 PTPN4
ARMC5 TARDBP NPTN SNX5 MTUS1 MGME1 CRISPLD2 AATF ZNF699 OSBPL8 GXYLT1 LGI2 BIRC6 AHCY PAXBP1 MEIS1 RGPD2 RGPD1 EIF3J PATJ GON4L NEURL2 CTSA NCOA7 SHH
DNAJC27 NINL MON1B FAM227B DTWD1 HSPA4 SCAMP3 JOSD2 TMEM80 DEAF1 UPF3A MPC2 DCAF6 RPL27 ELAC2 TOB2 BRSK2 WWP1 SYTL1 DEPDC5 LIPH MAPK7 B9D1 TBC1D31 ST3GAL6
SERINC2 NANP HNRNPH1 CREBZF AHCTF1 ZKSCAN1 PFKM DYNLT2 ERMARD RPRD2 SMARCD1 RBM8A CCPG1 PIERCE2 PPP2CB NR1I2 THAP7 SEMA4F SQSTM1 ZNF93 PGS1 STEAP2 PSMA1 RAD52 C4BPB
